aromatic-L-amino-acid decarboxylase activity
Rattus norvegicus, Gene Ontology annotations

Catalysis of the reaction: L-amino acid + H+ = R-H + CO2.

Identifier: GO:0004058
Parent terms: is a carboxy-lyase activity
Child terms with annotated genes: 5-hydroxy-L-tryptophan decarboxylase activity (1); L-dopa decarboxylase activity (1)
Aspect: molecular function
Evidence codes: IBA biological aspect of ancestor; IDA direct assay; IEA electronic annotation; ISO sequence orthology

Genes annotated directly (1):
- Ddc (dopa decarboxylase): enables, IDA PMID:10569946; IDA PMID:12047348; IDA PMID:12703659; IDA PMID:3379830; 3 more
